Organism: Caenorhabditis briggsae
Source: WormBase development annotations

Genes expressed at this stage (3):
- CBG02702 (Protein CBG02702): WBPaper00040859
- CBG13460 (Protein CBG13460): WBPaper00040859
- Cbr-fog-3 (Protein CBR-FOG-3): WBPaper00004832

Further genes annotated to more specific terms (1):
- CBG11663

Life stage: L4
The fourth stage larva of nematodes.
Identifier: WBls:0000109
Synonyms: L4 larva nematode
Parent terms: is a occurrent; is a nematode larval stage
Child terms with annotated genes: L4 larva Ce (1)
